Curated Gene Ontology annotations of one organism (part 2 of 13)
Evidence codes: EXP inferred from experiment; IDA direct assay; IEP expression pattern; IMP mutant phenotype; ISS sequence or structural similarity; NAS non-traceable author statement; ND no data; TAS traceable author statement

cellular response to cell-matrix adhesion (biological process, GO:0071460)
- Q4R993 (Testis cDNA clone: QtsA-10495, similar to human cyclin-dependent kinase inhibitor 2B (p15, inhibitsCDK4) (CDKN2B), transcript variant 1): involved in, ISS

cellular response to cholesterol (biological process, GO:0071397)
- MLC1: involved in, ISS

cellular response to cold (biological process, GO:0070417)
- SAXO1 (Stabilizer of axonemal microtubules 1): involved in, ISS

cellular response to corticosteroid stimulus (biological process, GO:0071384)
- HSD17B5: involved in, ISS

cellular response to cytokine stimulus (biological process, GO:0071345)
- G7NZK8: involved in, ISS
- CXCR4: involved in, ISS

cellular response to decreased oxygen levels (biological process, GO:0036294)
- PICK1 (PRKCA-binding protein): involved in, ISS

cellular response to diacyl bacterial lipopeptide (biological process, GO:0071726)
- TLR2 (Toll-like receptor 2): involved in, ISS

cellular response to epinephrine stimulus (biological process, GO:0071872)
- SIRT2: involved in, ISS

cellular response to exogenous dsRNA (biological process, GO:0071360)
- MUL1 (Mitochondrial ubiquitin ligase activator of NFKB 1): involved in, ISS

cellular response to follicle-stimulating hormone stimulus (biological process, GO:0071372)
- FSHR: involved in, ISS

cellular response to forskolin (biological process, GO:1904322)
- CFTR: involved in, ISS

cellular response to glucose starvation (biological process, GO:0042149)
- PICK1: involved in, ISS

cellular response to growth factor stimulus (biological process, GO:0071363)
- GNB2L1 (Small ribosomal subunit protein RACK1): involved in, ISS
- Q4R3D3: involved in, ISS

cellular response to heat (biological process, GO:0034605)
- IL1A (Interleukin-1 alpha): involved in, ISS
- SLU7 (Pre-mRNA-splicing factor SLU7): involved in, ISS

cellular response to hydrogen peroxide (biological process, GO:0070301)
- TNFAIP3 (Tumor necrosis factor alpha-induced protein 3): involved in, ISS

cellular response to hydroxyurea (biological process, GO:0072711)
- RTF2 (Replication termination factor 2): involved in, ISS
- DDI1 (Protein DDI1 homolog 1): involved in, ISS

cellular response to hypoxia (biological process, GO:0071456)
- SIRT2: involved in, ISS

cellular response to indole-3-methanol (biological process, GO:0071681)
- Q4R3D3: involved in, ISS

cellular response to insulin stimulus (biological process, GO:0032869)
- BGLAP: involved in, ISS
- RAB8A: involved in, ISS

cellular response to interleukin-1 (biological process, GO:0071347)
- RBMX (RNA-binding motif protein, X chromosome): involved in, ISS
- G7NXS8: involved in, ISS

cellular response to jasmonic acid stimulus (biological process, GO:0071395)
- HSD17B5: involved in, ISS

cellular response to lipopolysaccharide (biological process, GO:0071222)
- VIM (Vimentin): involved in, ISS

cellular response to low-density lipoprotein particle stimulus (biological process, GO:0071404)
- FCER1G (High affinity immunoglobulin epsilon receptor subunit gamma): involved in, ISS

cellular response to muramyl dipeptide (biological process, GO:0071225)
- VIM: involved in, ISS

cellular response to nutrient (biological process, GO:0031670)
- Q4R993: involved in, ISS

cellular response to oxidative stress (biological process, GO:0034599)
- Q4R6H3 (ETS domain-containing protein): involved in, ISS
- BRF2 (Transcription factor IIIB 50 kDa subunit): involved in, ISS
- SOD2 (Superoxide dismutase [Mn], mitochondrial): involved in, ISS
- SIRT2: involved in, ISS
- PYCR2: involved in, ISS

cellular response to pH (biological process, GO:0071467)
- G7NXS8: involved in, ISS
- MCOLN1: involved in, ISS

cellular response to platelet-derived growth factor stimulus (biological process, GO:0036120)
- G7NXS8: involved in, ISS

cellular response to prostaglandin D stimulus (biological process, GO:0071799)
- HSD17B5: involved in, ISS (occurs in epithelial cell of prostate)

cellular response to prostaglandin stimulus (biological process, GO:0071379)
- HSD17B5: involved in, ISS

cellular response to reactive oxygen species (biological process, GO:0034614)
- MT3: involved in, ISS

cellular response to salt stress (biological process, GO:0071472)
- CAPN3: involved in, ISS

cellular response to triacyl bacterial lipopeptide (biological process, GO:0071727)
- TLR2: involved in, ISS

cellular response to tumor necrosis factor (biological process, GO:0071356)
- ASAH1 (Acid ceramidase): involved in, ISS

cellular response to type II interferon (biological process, GO:0071346)
- G7P4P6: involved in, ISS

cellular response to unfolded protein (biological process, GO:0034620)
- OPTN: involved in, ISS

cellular response to virus (biological process, GO:0098586)
- HSP90AA1: involved in, ISS

cellular response to xenobiotic stimulus (biological process, GO:0071466)
- RBM22 (Pre-mRNA-splicing factor RBM22): involved in, ISS

cellular response to zinc ion (biological process, GO:0071294)
- MT2 (Metallothionein-2): involved in, ISS

cellular senescence (biological process, GO:0090398)
- ID2 (DNA-binding protein inhibitor ID-2): involved in, ISS
- TP53: involved in, ISS

centriole elongation (biological process, GO:0061511)
- POC5 (Centrosomal protein POC5): involved in, ISS

centriole replication (biological process, GO:0007099)
- CEP44 (Centrosomal protein of 44 kDa): involved in, ISS
- CEP63: involved in, ISS

centriole-centriole cohesion (biological process, GO:0010457)
- KIF3A (Kinesin-like protein KIF3A): involved in, ISS
- CEP44: involved in, ISS

centrosome cycle (biological process, GO:0007098)
- CEP44: involved in, ISS
- CDK5RAP2: involved in, ISS

ceramide biosynthetic process (biological process, GO:0046513)
- ASAH1: involved in, ISS
- FA2H (Fatty acid 2-hydroxylase): involved in, ISS

ceramide catabolic process (biological process, GO:0046514)
- ASAH1: involved in, ISS

cerebellar Purkinje cell differentiation (biological process, GO:0021702)
- Q5ISK2: involved in, ISS

cerebellar Purkinje cell-granule cell precursor cell signaling (biological process, GO:0021937)
- Q5ISK2: involved in, ISS

cerebellar cortex development (biological process, GO:0021695)
- CLP1: involved in, ISS

cerebellum development (biological process, GO:0021549)
- Q5ISK2: involved in, ISS

cervix development (biological process, GO:0060067)
- Q5ISK2: involved in, ISS

chaperone-mediated protein complex assembly (biological process, GO:0051131)
- TMEM35A (Novel acetylcholine receptor chaperone): involved in, ISS

chloride transmembrane transport (biological process, GO:1902476)
- CFTR: involved in, ISS

chloride transport (biological process, GO:0006821)
- SLC26A8 (Testis anion transporter 1): involved in, ISS

cholesterol biosynthetic process (biological process, GO:0006695)
- DHCR24 (Delta(24)-sterol reductase): involved in, ISS

cholesterol efflux (biological process, GO:0033344)
- NPC2 (NPC intracellular cholesterol transporter 2): involved in, ISS
- APOE (Apolipoprotein E): involved in, ISS

cholesterol homeostasis (biological process, GO:0042632)
- Tmem97 (Sigma intracellular receptor 2): involved in, ISS
- SOAT1 (Sterol O-acyltransferase 1): involved in, ISS
- TTC39B (Tetratricopeptide repeat protein 39B): involved in, ISS

cholesterol metabolic process (biological process, GO:0008203)
- CES1 (Liver carboxylesterase 1): involved in, ISS
- SOAT1: involved in, ISS
- PIP4P1 (Type 1 phosphatidylinositol 4,5-bisphosphate 4-phosphatase): involved in, ISS
- SULT2A1 (Sulfotransferase 2A1): involved in, ISS
- CYP11A1: involved in, ISS

cholesterol transport (biological process, GO:0030301)
- CETP (Cholesteryl ester transfer protein): involved in, IDA PMID:24293641
- NPC2: involved in, ISS

choline transport (biological process, GO:0015871)
- SLC35F5 (Solute carrier family 35 member F5): involved in, ISS

chondroitin sulfate proteoglycan biosynthetic process (biological process, GO:0050650)
- Q9N011: involved in, ISS

chromatin organization (biological process, GO:0006325)
- HDAC11 (Histone deacetylase 11): involved in, TAS PMID:12711221

chromatin remodeling (biological process, GO:0006338)
- FAM170A (Protein FAM170A): involved in, ISS
- ZNF274 (Neurotrophin receptor-interacting factor homolog): involved in, ISS
- BRDT (Bromodomain testis-specific protein): involved in, ISS
- ZNF827 (Zinc finger protein 827): involved in, ISS

chromosome organization (biological process, GO:0051276)
- CENPT (Centromere protein T): involved in, ISS

chromosome segregation (biological process, GO:0007059)
- NDC80: involved in, ISS
- CFAP100 (Cilia- and flagella-associated protein 100): involved in, ISS
- CDK5RAP2: involved in, ISS
- CENPT: involved in, ISS

chylomicron remnant clearance (biological process, GO:0034382)
- APOE: involved in, ISS

cilium assembly (biological process, GO:0060271)
- G7PTQ5 (Tektin): involved in, ISS (results in morphogenesis of sperm flagellum)
- HYLS1 (Centriolar and ciliogenesis-associated protein HYSL1): involved in, ISS
- RFX2: involved in, ISS
- RAB8A: involved in, ISS
- TCTN3 (Tectonic-3): involved in, ISS
- KIF3A: involved in, ISS
- CLUAP1 (Clusterin-associated protein 1): involved in, ISS
- IFT56: involved in, ISS
- CFAP70 (Cilia- and flagella-associated protein 70): involved in, ISS

cilium movement (biological process, GO:0003341)
- CFAP91: involved in, ISS
- TTC29 (Tetratricopeptide repeat protein 29): involved in, ISS
- CFAP206: involved in, ISS
- CFAP100: involved in, ISS
- CFAP70: involved in, ISS

cilium organization (biological process, GO:0044782)
- ROPN1 (Ropporin-1): involved in, ISS

cilium-dependent cell motility (biological process, GO:0060285)
- DRC1: involved in, ISS
- RFX3: involved in, ISS

circadian behavior (biological process, GO:0048512)
- TP53: involved in, ISS

circadian regulation of gene expression (biological process, GO:0032922)
- NUDT12: involved in, ISS
- CRY1 (Cryptochrome-1): involved in, ISS
- ID2: involved in, ISS
- PRMT5: involved in, ISS
- SIRT6: involved in, ISS

circadian regulation of translation (biological process, GO:0097167)
- RBM4: involved in, ISS

circadian rhythm (biological process, GO:0007623)
- CRY1: involved in, ISS
- SUV39H2 (Histone-lysine N-methyltransferase SUV39H2): involved in, ISS
- G7PSV9: involved in, ISS

clathrin-dependent endocytosis (biological process, GO:0072583)
- LMBRD1 (Lysosomal cobalamin transport escort protein LMBD1): involved in, ISS

cleavage furrow formation (biological process, GO:0036089)
- SPIRE1: involved in, ISS

clustering of voltage-gated sodium channels (biological process, GO:0045162)
- MYOC: involved in, ISS

cobalt ion transport (biological process, GO:0006824)
- SLC41A2 (Solute carrier family 41 member 2): involved in, ISS

cognition (biological process, GO:0050890)
- BGLAP: involved in, ISS
- APP: acts upstream of or within, ISS

cold acclimation (biological process, GO:0009631)
- SAXO1: involved in, ISS

collagen fibril organization (biological process, GO:0030199)
- Q4R461: involved in, ISS

collateral sprouting in absence of injury (biological process, GO:0048669)
- APP: involved in, ISS

comma-shaped body morphogenesis (biological process, GO:0072049)
- Q5ISK2: involved in, ISS

complement activation, classical pathway (biological process, GO:0006958)
- C1R (Complement C1r subcomponent): involved in, ISS

constitutive heterochromatin formation (biological process, GO:0140719)
- ZNF512 (Zinc finger protein 512): involved in, ISS

corpus callosum development (biological process, GO:0022038)
- RTN4R: involved in, ISS

creatinine metabolic process (biological process, GO:0046449)
- G7NZK8: involved in, ISS

cristae formation (biological process, GO:0042407)
- MICOS13 (MICOS complex subunit MIC13): involved in, ISS

cyclic nucleotide transport (biological process, GO:0070729)
- ABCC1 (Multidrug resistance-associated protein 1): involved in, ISS

cysteinyl-tRNA aminoacylation (biological process, GO:0006423)
- CARS1 (Cysteine--tRNA ligase, cytoplasmic): involved in, ISS

cytoplasmic microtubule organization (biological process, GO:0031122)
- G7PM54 (Cysteine-rich PDZ-binding protein): involved in, ISS

cytoplasmic stress granule assembly (biological process, GO:0034063)
- DAZAP2 (DAZ-associated protein 2): involved in, ISS
- YTHDF2 (YTH domain-containing family protein 2): involved in, ISS

cytoplasmic stress granule disassembly (biological process, GO:0035617)
- DYRK3 (Dual specificity tyrosine-phosphorylation-regulated kinase 3): involved in, ISS

cytoplasmic translation (biological process, GO:0002181)
- RPL10 (Large ribosomal subunit protein uL16): involved in, ISS
- RPS6 (Small ribosomal subunit protein eS6): involved in, ISS
- RPL24 (Large ribosomal subunit protein eL24): involved in, ISS
- SARS1 (Serine--tRNA ligase, cytoplasmic): involved in, ISS
- RPS26 (Small ribosomal subunit protein eS26): involved in, ISS
- RPL18 (Large ribosomal subunit protein eL18): involved in, ISS

cytoplasmic translational initiation (biological process, GO:0002183)
- EIF2B3: involved in, ISS PMID:27023709
- EIF2B1: involved in, ISS PMID:27023709

cytosolic ribosome assembly (biological process, GO:0042256)
- ZNF574 (Zinc finger protein 574): involved in, ISS

dUTP biosynthetic process (biological process, GO:0006229)
- CDADC1 (dCTP deaminase): involved in, ISS

daunorubicin metabolic process (biological process, GO:0044597)
- HSD17B5: involved in, ISS

de novo centriole assembly involved in multi-ciliated epithelial cell differentiation (biological process, GO:0098535)
- DEUP1 (Deuterosome assembly protein 1): involved in, ISS

defense response to Gram-negative bacterium (biological process, GO:0050829)
- DEFB118 (Defensin beta 118): involved in, ISS
- DEFB1: involved in, ISS
- A0A2K5U0U5: involved in, ISS

defense response to Gram-positive bacterium (biological process, GO:0050830)
- MYD88 (Myeloid differentiation primary response protein MyD88): involved in, ISS
- DEFB118: involved in, ISS
- DEFB1: involved in, ISS
- A0A2K5U0U5: involved in, ISS

defense response to bacterium (biological process, GO:0042742)
- SLC30A1 (Proton-coupled zinc antiporter SLC30A1): involved in, ISS

defense response to virus (biological process, GO:0051607)
- TRIM5: involved in, TAS PMID:22291694
- MYD88: involved in, ISS
- RNASE2 (Non-secretory ribonuclease): involved in, IDA in interaction with taxon 208895 PMID:9826755
- IFNB1 (Interferon beta): involved in, ISS
- Q4R5C1 (Macaca fascicularis brain cDNA clone: QorA-13068, similar to human BCL2/adenovirus E1B 19kDa interacting protein 3-like(BNIP3L), mRNA, RefSeq: NM_004331.2): involved in, ISS
- APOBEC3G (DNA dC->dU-editing enzyme APOBEC-3G): involved in, ISS

dendrite development (biological process, GO:0016358)
- APP: involved in, ISS

dendritic spine maintenance (biological process, GO:0097062)
- PICK1: involved in, ISS

dendritic spine organization (biological process, GO:0097061)
- PICK1: involved in, ISS
- ARF1 (ADP-ribosylation factor 1): involved in, ISS

deoxynucleotide transport (biological process, GO:0030302)
- SLC25A19 (Mitochondrial thiamine pyrophosphate carrier): NOT involved in, ISS

deoxyribonucleotide biosynthetic process (biological process, GO:0009263)
- RRM2 (Ribonucleoside-diphosphate reductase subunit M2): involved in, ISS

detection of bacterium (biological process, GO:0016045)
- Mafa-DRB: involved in, ISS in interaction with taxon 1280
- mafa-DRB: involved in, ISS in interaction with taxon 1280

detection of cold stimulus involved in thermoception (biological process, GO:0120169)
- GRIK2 (Glutamate receptor ionotropic, kainate 2): involved in, ISS

detection of hypoxia (biological process, GO:0070483)
- G7PB17: involved in, ISS

digestion (biological process, GO:0007586)
- AKR1C1: involved in, ISS
- DAO (D-amino-acid oxidase): involved in, ISS

dopamine biosynthetic process (biological process, GO:0042416)
- DAO: involved in, ISS

dopamine catabolic process (biological process, GO:0042420)
- SULT1A1 (Sulfotransferase 1A1): involved in, ISS

dorsal root ganglion development (biological process, GO:1990791)
- TUBB3: involved in, ISS

dorsal spinal cord interneuron posterior axon guidance (biological process, GO:0097379)
- Q5ISK2: involved in, ISS

dorsal/ventral pattern formation (biological process, GO:0009953)
- Q5ISK2: involved in, ISS
- AIDA (Axin interactor, dorsalization-associated protein): involved in, ISS

double-strand break repair (biological process, GO:0006302)
- DDX1 (ATP-dependent RNA helicase DDX1): involved in, ISS
- SIRT6: involved in, ISS

double-strand break repair via homologous recombination (biological process, GO:0000724)
- POLL: involved in, ISS
- MRE11: involved in, ISS
- MEIOB (Meiosis-specific with OB domain-containing protein): involved in, ISS

double-strand break repair via nonhomologous end joining (biological process, GO:0006303)
- POLL: involved in, ISS
- MRE11: involved in, ISS

ductus arteriosus closure (biological process, GO:0097070)
- HPGD (15-hydroxyprostaglandin dehydrogenase [NAD(+)]): involved in, ISS

early endosome to late endosome transport (biological process, GO:0045022)
- AKTIP (AKT-interacting protein): involved in, ISS

eating behavior (biological process, GO:0042755)
- CCK: involved in, ISS PMID:15374756

ectoderm formation (biological process, GO:0001705)
- Q5ISK2: involved in, ISS

egg activation (biological process, GO:0007343)
- PLCZ1 (1-phosphatidylinositol 4,5-bisphosphate phosphodiesterase zeta-1): involved in, ISS

embryo development ending in birth or egg hatching (biological process, GO:0009792)
- STOX2 (Storkhead-box protein 2): involved in, ISS

embryo implantation (biological process, GO:0007566)
- SOD1: involved in, ISS

embryonic brain development (biological process, GO:1990403)
- RPL10: involved in, ISS

embryonic cranial skeleton morphogenesis (biological process, GO:0048701)
- EIF4A3 (Eukaryotic initiation factor 4A-III): involved in, ISS

embryonic digestive tract development (biological process, GO:0048566)
- Q4R461: involved in, ISS

embryonic digestive tract morphogenesis (biological process, GO:0048557)
- ID2: involved in, ISS

embryonic morphogenesis (biological process, GO:0048598)
- YTHDF2: involved in, ISS

embryonic pattern specification (biological process, GO:0009880)
- Q5ISK2: involved in, ISS

embryonic retina morphogenesis in camera-type eye (biological process, GO:0060059)
- Q5ISK2: involved in, ISS

embryonic viscerocranium morphogenesis (biological process, GO:0048703)
- Q5ISK2: involved in, ISS

endocrine pancreas development (biological process, GO:0031018)
- RFX3: involved in, ISS

endocytic recycling (biological process, GO:0032456)
- EIPR1 (EARP and GARP complex-interacting protein 1): involved in, ISS

endocytosis (biological process, GO:0006897)
- RAB5A (Ras-related protein Rab-5A): involved in, ISS
- APP: involved in, ISS

endoderm formation (biological process, GO:0001706)
- Q5ISK2: involved in, ISS

endodermal digestive tract morphogenesis (biological process, GO:0061031)
- ID2: involved in, ISS

endoplasmic reticulum calcium ion homeostasis (biological process, GO:0032469)
- PSEN1: involved in, ISS
- CCDC47: involved in, ISS

endoplasmic reticulum membrane fusion (biological process, GO:0016320)
- ATL2 (Atlastin-2): involved in, ISS (part of endoplasmic reticulum tubular network membrane organization)
- ATL1: involved in, ISS (part of endoplasmic reticulum tubular network membrane organization)

endoplasmic reticulum to Golgi vesicle-mediated transport (biological process, GO:0006888)
- NRBP1 (Nuclear receptor-binding protein): involved in, ISS
- MPPE1: involved in, ISS

endoplasmic reticulum tubular network membrane organization (biological process, GO:1990809)
- ATL2: involved in, ISS
- ATL1: involved in, ISS

endosomal transport (biological process, GO:0016197)
- RAB5A: involved in, ISS
- AP5M1 (AP-5 complex subunit mu-1): involved in, ISS

endosome organization (biological process, GO:0007032)
- LAPTM4B (Lysosomal-associated transmembrane protein 4B): involved in, ISS
- AKTIP: involved in, ISS

endosome to lysosome transport (biological process, GO:0008333)
- AKTIP: involved in, ISS

endosome to lysosome transport of low-density lipoprotein particle (biological process, GO:0090117)
- ARL8B: involved in, ISS

endosome transport via multivesicular body sorting pathway (biological process, GO:0032509)
- LAPTM4B: involved in, ISS

endothelial cell activation (biological process, GO:0042118)
- PRMT5: involved in, ISS

endothelial cell differentiation (biological process, GO:0045446)
- FSTL1 (Follistatin-related protein 1): involved in, ISS

endothelial cell migration (biological process, GO:0043542)
- FSTL1: involved in, ISS

endothelial cell proliferation (biological process, GO:0001935)
- THAP1: involved in, ISS

endothelial to hematopoietic transition (biological process, GO:0098508)
- YTHDF2: involved in, ISS

endothelial tube morphogenesis (biological process, GO:0061154)
- Q4R3D3: involved in, ISS

endothelin receptor signaling pathway (biological process, GO:0086100)
- BCAR3 (Breast cancer anti-estrogen resistance protein 3 homolog): involved in, ISS
- EDN1 (Endothelin-1): involved in, ISS
- EDNRB: involved in, ISS

entrainment of circadian clock (biological process, GO:0009649)
- G8F3Z1: involved in, ISS (occurs in pinealocyte)

entrainment of circadian clock by photoperiod (biological process, GO:0043153)
- CRY1: involved in, ISS
- ID2: involved in, ISS
- TP53: involved in, ISS
- RBM4: involved in, ISS

ephrin receptor signaling pathway (biological process, GO:0048013)
- EPHA2: involved in, ISS

epidermal growth factor receptor signaling pathway (biological process, GO:0007173)
- BCAR3: involved in, ISS
- EFEMP1 (EGF-containing fibulin-like extracellular matrix protein 1): involved in, ISS

epididymis development (biological process, GO:1905867)
- ADAM7 (Disintegrin and metalloproteinase domain-containing protein 7): involved in, ISS

epigenetic regulation of gene expression (biological process, GO:0040029)
- SIRT2: involved in, ISS

epithelial cell differentiation (biological process, GO:0030855)
- Q4R461: acts upstream of, ISS

epithelial cell differentiation involved in mammary gland alveolus development (biological process, GO:0061030)
- ID2: involved in, ISS

epithelial cell morphogenesis (biological process, GO:0003382)
- ADAM7: involved in, ISS

epithelial cilium movement involved in determination of left/right asymmetry (biological process, GO:0060287)
- RFX3: involved in, ISS

epithelial to mesenchymal transition (biological process, GO:0001837)
- Q4R461: involved in, ISS
- G7PGY1: involved in, ISS
- DDX5: involved in, ISS
- Q5ISP8 (Noggin): involved in, ISS

epithelium development (biological process, GO:0060429)
- Q5ISK2: involved in, ISS

epoxygenase P450 pathway (biological process, GO:0019373)
- CYP4F45: involved in, ISS

erythrocyte differentiation (biological process, GO:0030218)
- EPO (Erythropoietin): involved in, ISS
- Q4R7C6 (Hematopoietic lineage cell-specific protein): involved in, ISS
- UFL1: involved in, ISS
- DYRK3: involved in, ISS

erythropoietin-mediated signaling pathway (biological process, GO:0038162)
- EPO: involved in, ISS

establishment of endothelial barrier (biological process, GO:0061028)
- RAP1B: involved in, ISS

establishment of meiotic spindle localization (biological process, GO:0051295)
- SPIRE1: involved in, ISS

establishment of meiotic spindle orientation (biological process, GO:0051296)
- SKA2: involved in, ISS

establishment of mitotic spindle orientation (biological process, GO:0000132)
- SPDL1: involved in, ISS
- CDK5RAP2: involved in, ISS

establishment of protein localization to telomere (biological process, GO:0070200)
- ZNF827: involved in, ISS

establishment of skin barrier (biological process, GO:0061436)
- FA2H: involved in, ISS

establishment of spindle localization (biological process, GO:0051293)
- CFL1: involved in, ISS

establishment of spindle orientation (biological process, GO:0051294)
- KIF25 (Kinesin-like protein KIF25): involved in, ISS

establishment or maintenance of cell polarity (biological process, GO:0007163)
- CD3G: involved in, ISS

estrogen metabolic process (biological process, GO:0008210)
- SULT1A1: involved in, ISS
- CYP1A1 (Cytochrome P450 1A1): involved in, ISS
- CYP1A2 (Cytochrome P450 1A2): involved in, ISS

estrogen receptor signaling pathway (biological process, GO:0030520)
- DDX5: involved in, ISS

eukaryotic translation initiation factor 2 complex assembly (biological process, GO:1905143)
- CDC123 (Translation initiation factor eIF2 assembly protein): involved in, ISS

execution phase of apoptosis (biological process, GO:0097194)
- I7GIH6: involved in, ISS

exit from mitosis (biological process, GO:0010458)
- UBE2C: involved in, ISS

extracellular matrix organization (biological process, GO:0030198)
- APP: involved in, ISS

extrinsic apoptotic signaling pathway (biological process, GO:0097191)
- Q4R461: involved in, ISS

eye development (biological process, GO:0001654)
- Q4R461: involved in, ISS
- ZDHHC16: involved in, ISS

eye photoreceptor cell development (biological process, GO:0042462)
- DZANK1 (Double zinc ribbon and ankyrin repeat-containing protein 1): acts upstream of or within, ISS

face morphogenesis (biological process, GO:0060325)
- G7PB17: involved in, ISS

farnesol catabolic process (biological process, GO:0016488)
- HSD17B5: involved in, ISS

fat cell differentiation (biological process, GO:0045444)
- MAFB: involved in, ISS

fatty acid beta-oxidation (biological process, GO:0006635)
- CPT2: involved in, ISS
- Q4R5B7 (Medium-chain specific acyl-CoA dehydrogenase, mitochondrial): involved in, ISS
- ACADM (Medium-chain specific acyl-CoA dehydrogenase, mitochondrial): involved in, ISS

fatty acid beta-oxidation using acyl-CoA dehydrogenase (biological process, GO:0033539)
- GCDH (Glutaryl-CoA dehydrogenase, mitochondrial): involved in, ISS
- ACADVL (Very long-chain specific acyl-CoA dehydrogenase, mitochondrial): involved in, ISS
- ETFA (Electron transfer flavoprotein subunit alpha, mitochondrial): involved in, ISS
- ACADM: involved in, ISS

fatty acid elongation, monounsaturated fatty acid (biological process, GO:0034625)
- ELOVL5 (Very long chain fatty acid elongase 5): involved in, ISS

fatty acid elongation, polyunsaturated fatty acid (biological process, GO:0034626)
- ELOVL4 (Very long chain fatty acid elongase 4): involved in, ISS
- ELOVL5: involved in, ISS

fatty acid elongation, saturated fatty acid (biological process, GO:0019367)
- ELOVL4: involved in, ISS

female meiosis I (biological process, GO:0007144)
- MEIOB: involved in, ISS

female meiotic nuclear division (biological process, GO:0007143)
- RBM46: involved in, ISS

female pregnancy (biological process, GO:0007565)
- HPGD: involved in, ISS

fertilization (biological process, GO:0009566)
- KCNU1 (Potassium channel subfamily U member 1): involved in, ISS
- ACTL7A: involved in, ISS
- SPESP1 (Sperm equatorial segment protein 1): involved in, ISS
- MEIOB: involved in, ISS

flagellated sperm motility (biological process, GO:0030317)
- G7PTQ5: involved in, ISS
- CATSPERD (Cation channel sperm-associated auxiliary subunit delta): involved in, ISS
- DRC5 (Dynein regulatory complex subunit 5): involved in, ISS
- MNS1 (Meiosis-specific nuclear structural protein 1): involved in, ISS
- SLC9B1 (Sodium/hydrogen exchanger 9B1): involved in, ISS
- DRC7 (Dynein regulatory complex subunit 7): involved in, ISS
- GARIN2 (Golgi-associated RAB2 interactor protein 2): involved in, ISS
- SORD (Sorbitol dehydrogenase): involved in, ISS
- NSUN7 (Protein NSUN7): involved in, ISS
- IQUB (IQ motif and ubiquitin-like domain-containing protein): involved in, ISS
- CFAP52 (Cilia- and flagella-associated protein 52): involved in, ISS
- FAM170A: involved in, ISS
- BBOF1 (Basal body-orientation factor 1): involved in, ISS
- TEKTIP1 (Tektin bundle-interacting protein 1): involved in, ISS
- ROPN1L (Ropporin-1-like protein): involved in, ISS
- TEKT2 (Tektin-2): involved in, ISS
- TEKT5 (Tektin-5): involved in, ISS
- EFCAB6 (EF-hand calcium-binding domain-containing protein 6): involved in, ISS
- RIBC1 (RIB43A-like with coiled-coils protein 1): involved in, ISS
- CABS1 (Calcium-binding and spermatid-specific protein 1): involved in, ISS
- SEPTIN4 (Septin-4): involved in, ISS
- ROPN1: involved in, ISS
- GK2 (Glycerol kinase 2): involved in, ISS
- CFAP68 (Cilia- and flagella-associated protein 68): involved in, ISS

flavonoid metabolic process (biological process, GO:0009812)
- SULT1C4: involved in, ISS

folate import into mitochondrion (biological process, GO:1904947)
- SLC25A32 (Solute carrier family 25 member 32): involved in, ISS

follicle-stimulating hormone signaling pathway (biological process, GO:0042699)
- FSHB: involved in, IDA PMID:10612425
- FSHR: involved in, ISS
- CGA: involved in, IDA PMID:10612425

forebrain regionalization (biological process, GO:0021871)
- Q5ISK2: involved in, ISS

formin-nucleated actin cable assembly (biological process, GO:0070649)
- SPIRE1: involved in, ISS

free ubiquitin chain polymerization (biological process, GO:0010994)
- UBE2C: involved in, ISS

fructosamine catabolic process (biological process, GO:0030392)
- ALDH1A1: involved in, ISS

fructose 1,6-bisphosphate metabolic process (biological process, GO:0030388)
- ALDOC (Fructose-bisphosphate aldolase C): involved in, ISS

fumarate metabolic process (biological process, GO:0006106)
- FH: involved in, ISS

fusion of sperm to egg plasma membrane involved in single fertilization (biological process, GO:0007342)
- SPATA46 (Spermatogenesis-associated protein 46): involved in, ISS

galactosylceramide biosynthetic process (biological process, GO:0006682)
- FA2H: involved in, ISS

gamete generation (biological process, GO:0007276)
- YTHDF2: involved in, ISS

gamma-aminobutyric acid import (biological process, GO:0051939)
- SLC32A1: involved in, ISS

gamma-aminobutyric acid secretion, neurotransmission (biological process, GO:0061534)
- BEST1 (Bestrophin-1): involved in, ISS

gamma-aminobutyric acid transport (biological process, GO:0015812)
- SLC32A1: involved in, ISS

gastrulation (biological process, GO:0007369)
- LMBRD1: involved in, ISS

Organism: Macaca fascicularis
